Disease: Diamond-Blackfan anemia 11
Species: Xenopus tropicalis
Database: Alliance of Genome Resources disease annotations
Description: A Diamond-Blackfan anemia that has material basis in heterozygous mutation in the RPL26 gene on chromosome 17p13.1.
Identifier: DOID:0111892
Synonyms: DBA11; RPL26-related Diamond-Blackfan anemia
Parent terms: is a autosomal dominant disease; is a Diamond-Blackfan anemia
Evidence codes: IEA electronic annotation

Associated genes (1):
- rpl26l1 (ribosomal protein L26 like 1): implicated via orthology, IEA based on RPL26 (Hsa)
